Organism: Caenorhabditis elegans
Source: Alliance of Genome Resources curated wild-type expression

Genes expressed here (1):
- lin-29 (C2H2-type domain-containing protein;Zinc finger transcription factor lin-29): (Nematoda Life Stage, immunohistochemistry) PMID:9986728

Structure: B.alapaa
post-embryonic cell of pedigree B.alapaa
Identifier: WBbt:0007049
Parent terms: is a post-embryonic cell
